Disease: visceral heterotaxy 4
Species: Rattus norvegicus
Database: Rat Genome Database disease ontology annotations
Description: A visceral heterotaxy that is has material basis in heterozygous mutation in the ACVR2B gene on chromosome 3p22.
Identifier: DOID:0051019
Synonyms: HTX4; Visceral Heterotaxy 4, Autosomal
Parent terms: is a visceral heterotaxy
Evidence codes: ISO sequence orthology

Genes annotated directly (2):
- Piezo2 (piezo-type mechanosensitive ion channel component 2): ISO from ClinVar PMID:25741868
- Acvr2b (activin A receptor type 2B): ISO from OMIM; ISO from ClinVar PMID:16199547
